stage 5 neuroblast
Drosophila melanogaster, Alliance of Genome Resources curated wild-type expression

A neuroblast delaminating in the fifth and final wave of neuroblast delamination from the ventral neurectoderm. This wave begins during embryonic in late stage 11. The S5 neuroblasts delaminate into columns in between the existing intermediate and lateral columns of neuroblasts (Doe, 1992).

Identifier: FBbt:00001420
Parent terms: is a neuroblast
Child terms with annotated genes: neuroblast NB3-4 (7); neuroblast NB2-3 (8); neuroblast NB4-3 (5); neuroblast NB5-1 (6); neuroblast NB5-5 (9); neuroblast NB7-3 (9)

Genes expressed here (3):
- cas (castor): (embryonic stage 11, immunohistochemistry) PMID:11071757
- eg (eagle): (embryonic stage 11, RNA in situ) PMID:11071757
- hkb (huckebein): (embryonic stage 11, RNA in situ) PMID:11071757

Further genes annotated to more specific terms (18):
en, H15, toy, grh, gsb-n, svp, tup, exex, vnd, wg, HGTX, ey, unpg, klu, run, dpn, mirr, Dr
